Organism: Mus musculus
Source: MouseCyc, ConsensusPathDB

Genes (3):
- Gart (phosphoribosylglycinamide formyltransferase)
- Pfas (phosphoribosylformylglycinamidine synthase (FGAR amidotransferase))
- Ppat (phosphoribosyl pyrophosphate amidotransferase)

Pathway: 5-aminoimidazole ribonucleotide biosynthesis I
